Organism: Homo sapiens
Source: Gene Ontology annotations
Aspect: molecular function
Evidence codes: IBA biological aspect of ancestor; IDA direct assay; IEA electronic annotation; IMP mutant phenotype; ISS sequence or structural similarity; TAS traceable author statement

Genes annotated directly (7):
- KMT5C (lysine methyltransferase 5C): enables, IDA PMID:24049080; IDA PMID:24396869; IMP PMID:28114273; IEA; 1 more
- SMYD5 (SMYD family member 5): enables, IEA; ISS; IBA
- NSD1 (nuclear receptor binding SET domain protein 1): enables, ISS
- NSD2 (nuclear receptor binding SET domain protein 2): enables, TAS
- KMT5B (lysine methyltransferase 5B): enables, IDA PMID:24396869; IMP PMID:28114273; IEA; IBA
- SETD4 (SET domain containing 4): enables, IDA PMID:31308046; IBA
- KMT5A (lysine methyltransferase 5A): enables, IDA PMID:27338793; TAS; IEA; IBA

Further genes annotated to more specific terms (3):
PRDM6, PRDM9, TP53BP1

GO term: histone H4K20 methyltransferase activity
Catalysis of the reaction: S-adenosyl-L-methionine + histone H4 L-lysine (position 20) = S-adenosyl-L-homocysteine + histone H4 N6-methyl-L-lysine (position 20). This reaction is the addition of a methyl group to the lysine residue at position 20 of the histone H4 protein.
Identifier: GO:0042799
Synonyms: histone H4 lysine 20-specific methyltransferase activity; histone H4K20 methylation; histone lysine N-methyltransferase activity (H4-K20 specific); histone methylase activity (H4-K20 specific); histone methyltransferase activity (H4-K20 specific); histone-H4K20 methyltransferase activity
Parent terms: is a protein-lysine N-methyltransferase activity; is a histone H4 methyltransferase activity
Child terms with annotated genes: histone H4K20me methyltransferase activity (5); histone H4K20 trimethyltransferase activity (1); histone H4K20 monomethyltransferase activity (6)
